# sperm mitochondrion organization

Organism: Mus musculus
Source: Gene Ontology annotations
Aspect: biological process
Evidence codes: IBA biological aspect of ancestor; IMP mutant phenotype

A process that is carried out at the cellular level which results in the assembly, arrangement of constituent parts, or disassembly of sperm mitochondria; the process in which they take on their characteristic morphology; they are flattened, elongated, and arranged circumferentially into a tight helical coil around the tail-dense fibers of the mature sperm.

Genes annotated directly (8):
- Ccdc188 (coiled-coil domain containing 188): acts upstream of or within, IMP PMID:39292630
- Ddhd1 (DDHD domain containing 1): acts upstream of or within, IMP PMID:24599962
- Nectin2 (nectin cell adhesion molecule 2): acts upstream of or within, IMP (occurs in sperm) PMID:10733589
- Nsun7 (NOL1/NOP2/Sun domain family, member 7): acts upstream of or within, IMP PMID:17442852
- Septin4 (septin 4): acts upstream of or within, IMP PMID:15737931
- Slc72a1 (solute carrier family 71 member 1): acts upstream of or within, IMP PMID:27107036
- Spata19 (spermatogenesis associated 19): involved in, IMP PMID:26265198; IBA
- Vps13a (vacuolar protein sorting 13A): acts upstream of or within, IMP (occurs in sperm mitochondrial sheath) PMID:29928881

Identifier: GO:0030382
Synonyms: sperm mitochondria organisation
Parent terms: is a mitochondrion organization
